Gene list: COLO-741
Species: Homo sapiens
Database: Harmonizome dataset GDSC Cell Line Gene Expression Profiles
Description: disease: carcinoma, colon (Cell Line Ontology, CLO_0002558)
Set type: cell line
Association: gene-cell line associations by differential expression of gene across cell lines
Measurement: gene expression by microarray

High expression (116):
NOX4, PLEKHA5, SLC24A1, RWDD1, SUCLG2, MOXD1, UNC45A, SKIC8, AHCYL1, ABCG5, ITPKB, KCTD7, MCF2, COPG1, SLC39A6, BPHL, VPS33B, USP8, DVL3, PRC1, FAH, FBXO31, CA14, TYRP1, LSM8,
GPR137B, MYO5A, QTRT2, GALNT2, GMPR, PDIA5, COMMD4, ICE2, ECM1, MCTP2, BEST1, ACO2, ALG9, PARVB, RCN2, TPST1, ST3GAL4, THOC7, TDRD3, AGPAT1, CHCHD3, PRKD3, HMG20B, ABHD10, BACE2,
STX7, NIT2, CREB3L2, MED15, MRPS11, AFG3L2, ARPP19, BTN2A2, PLSCR4, MORF4L1, TMED3, HEXA, CREM, SH3BP5, SMS, ST3GAL6, PRUNE2, WIPI1, ARIH1, ANKRD28, TXNDC5, CAPN3, CDK2, MME, VPS41,
TFAP2A, XPO4, OSBPL1A, CALU, MITF, SPG21, HMG20A, LOC644450, OR7E156P, BCL2L13, PITRM1, DDB1, ISG20, NR4A3, SEPTIN4, KIF23, SCARB1, TYRO3, TNFRSF14, OCA2, RENBP, ITGA7, API5, SULT1C2, PCLO,
SAMM50, NAA30, BIN3, IGF1R, IGF2R, MYEF2, CLN6, COLGALT1, DERA, ASAH1, PDE4B, PLOD3, RHAG, PMEL, HSPG2, RSAD1

Low expression (361):
HLA-DOA, AKR1A1, PRDX1, DOK1, LY9, EDAR, CUZD1, BGN, ANGPT2, COL14A1, KRT9, ABCG2, MMP11, ULK2, FRAS1, SCCPDH, ARHGAP24, IL26, BTN2A3P, IL2RG, ADH7, IKZF5, DOC2A, OTC, CSF1,
HSPB3, RBM22, KERA, NIN, LTB4R2, ADAMDEC1, ADAM8, SLA, FAIM, FADS1, ZIC4, NOL4, CHODL, SLC25A38, STXBP2, CELA3B, GPR25, KCNN3, ZNF750, MDK, CACNA1F, PSMA6, CHI3L1, SPINT2, RSAD2,
GAN, NYNRIN, LRRC61, SMPD3, GPR12, MS4A4A, H1-3, S100A7, PRKAR1A, PYGM, SRCAP, FOXB1, HCAR3, TCP10L3, CRABP2, MAGEB1, GJB4, ALKBH1, ITGAL, TREML2, COL19A1, MTMR3, UCP2, GDPD3, FBXO4,
CPZ, SULF1, IKZF4, P2RX1, BICDL1, NT5C, SIX1, SNTG1, GCNT4, C5AR1, ECHDC2, ECI2, SPAM1, B3GALT5, PRSS21, CDC14A, ABCB11, CCDC68, GGT1, LILRA2, PPEF2, CHST15, LCN1, OR10H3, OTULINL,
KCNJ3, SNX3, CXCR6, GLUL, TUBD1, LIPF, NAALADL1, ADM2, TBX4, COL6A3, LRBA, GPR17, MTAP, IL13, BMAL2, KIAA0040, IFNA14, SDK1, PSCA, MTSS1, UBE2L6, ID2B, FUT4, SIGLEC7, NTRK2,
CD6, SLC14A1, EBAG9, S1PR4, MAGEB4, MAFK, TUB, KLK12, XCL2, PLAC8, SYCP1, GCGR, IL1A, IGLC1, RPRM, ICOSLG, MAST1, LOC145678, NFKBIA, PSG2, PAGE4, SEMA3D, GLP2R, SIX3, RHO,
F7, ITPR1, NRAP, SLC17A3, WNT11, FUT5, EZR, TRIM52, SUMO1, CLSTN3, GRIA2, PLA2G2A, SERPINF2, GPR37L1, KIR2DS2, CRNN, DDX4, TERF2, APOBEC3G, APOBEC3F, DLG2, DSG2, ZNF157, KCTD17, CNOT8,
PCDHB11, SCAMP1, PCDHGA10, AGRP, EDN2, GGTLC2, PFDN1, OTOF, OR7E19P, CCR2, SCNN1D, CD38, HCRTR2, FUT1, RGS10, HMGCR, MYL1, PPFIA2, SMR3A, LY75, TCAP, PDZD7, IMPG1, CELA2B, TRGV5,
PALS1, SPOP, ADGRL4, ST6GALNAC4, LPAR2, ANK1, BMPR1B, H3-4, TNFRSF10D, CDKN2A, KRT76, TRPC7, HBA1, HRC, IGL, ZBTB32, PRKY, DSG3, KANK3, MMP17, PSORS1C2, ASH1L, CHRNB4, BOK, CLCA4,
STAP1, UPB1, CAMK1D, NRIP2, KRT38, AVPR1B, COLEC11, ETV7, CMTM8, MAOB, S1PR5, TRHR, VNN3P, PITX3, GALC, SLAMF1, BFSP2, FGG, BPI, LYZL6, BMPR2, SLC22A4, SLC30A1, FABP1, SETD3,
OSBPL7, TEX14, ZNF142, KCTD2, HAS1, HSD17B3, CD4, FETUB, KRT33B, KIR2DS5, RNF185, AMBN, WDR55, KLHL28, NR5A1, KRTAP5-8, FAIM2, IL12B, THG1L, TNFSF4, GOLPH3, DENND2A, MAPK13, PTPRE, FMO3,
FGFR2, BCAT1, NOX1, DNTT, CAMK2A, CST8, ZIC1, GABRG2, H3C3, SCNN1B, GDAP1L1, NEFM, MTARC1, SPINK5, TBC1D2, DIO3, CD79B, IGHV1-69, OMD, ORC2, KIAA1614, GABRA1, IGHG1, ENC1, STEAP4,
FSD1, STAT4, SPMAP2, NPC1L1, KRT36, MRPL44, CREB1, MTHFSD, SMPX, MYH7, ARPP21, REG1B, KCNMB1, ABCA4, PCDHA2, IL33R, LIN28A, GIPC2, UBASH3A, LHX3, JCHAIN, EXD2, SERPINB10, TRIM23, FLJ20712,
ADGRF5, SLITRK3, ARG2, ZNF444, MAP4K5, EFNB1, PLN, MED26, APOL1, IRF1, SAA1, ACSBG2, CDH9, GC, CDX2, CSRP3, ZP2, CCK, GPR6, LPAL2, GPR65, NIPBL, RANBP6, CER1, CALY,
CST4, NPEPL1, CEACAM4, CIDEA, COX7A1, HAVCR1, SCG3, ACP3, MTO1, TGM3, ARG1
